microRNA set: positive regulation of phagocytosis (GO:0050766)
Species: Mus musculus
Database: miEAA, GO Annotations mature

microRNAs (2):
mmu-miR-20a-5p, mmu-miR-17-5p
